# TSC1-TSC2 complex

Organism: Rattus norvegicus
Source: Gene Ontology annotations
Aspect: cellular component
Evidence codes: IBA biological aspect of ancestor; IEA electronic annotation; ISO sequence orthology; ISS sequence or structural similarity

A protein complex consisting of at least tumerin and hamartin; its formation may regulate hamartin homomultimer formation. The complex acts as a GTPase activating protein (GAP) for the small GTPase (Rheb), and inhibits the TOR signaling pathway.

Genes annotated directly (3):
- Tbc1d7 (TBC1 domain family, member 7): part of, ISO
- Tsc2 (TSC complex subunit 2): part of, IEA; ISS; IBA; ISO
- Tsc1 (TSC complex subunit 1): is active in, ISO | part of, ISS; IBA; ISO

Identifier: GO:0033596
Synonyms: tuberin-hamartin complex; tuberous sclerosis complex
Parent terms: is a protein-containing complex; part of cytosol
